autosomal dominant adult-onset proximal spinal muscular atrophy
Mus musculus, Alliance of Genome Resources disease annotations

A spinal muscular atrophy characterized by adult-onset of slowly progressive, proximal muscular weakness with fasciculations and absent/hypoactive deep tendon reflexes, without bulbar or pyramidal involvement that has material basis in heterozygous mutation in VAPB on 20q13.

Identifier: DOID:0111194
Synonyms: autosomal dominant adult-onset proximal SMA; autosomal dominant late-onset spinal muscular atrophy, Finkel type; Finkel disease; Finkel Late-Adult Type SMA; SMAFK; SPINAL MUSCULAR ATROPHY, LATE-ONSET, FINKEL TYPE
Parent terms: is a spinal muscular atrophy
Evidence codes: IEA electronic annotation

Associated genes (2):
- Vapa (vesicle-associated membrane protein, associated protein A): implicated via orthology, IEA based on Vap33 (Dme)
- Vapb (vesicle-associated membrane protein, associated protein B and C): implicated via orthology, IEA based on VAPB (Hsa), Vap33 (Dme)
